# unmodified histone reader activity

Organism: Gallus gallus
Source: Gene Ontology annotations
Aspect: molecular function
Evidence codes: IEA electronic annotation

A histone reader that specifically binds either to an unmodified histone.

Genes annotated directly (1):
- BRD1 (bromodomain containing 1): enables, IEA

Identifier: GO:0140063
Parent terms: is a histone reader activity
